Organism: Canis lupus familiaris
Source: Gene Ontology annotations
Aspect: biological process
Evidence codes: IEA electronic annotation

Genes annotated directly (1):
- SCN4A (sodium voltage-gated channel alpha subunit 4): involved in, IEA

GO term: regulation of skeletal muscle contraction by action potential
Any action potential process that regulates skeletal muscle contraction.
Identifier: GO:0100001
Parent terms: is a action potential; is a regulation of skeletal muscle contraction
